Organism: Xenopus tropicalis
Source: Alliance of Genome Resources disease annotations
Evidence codes: IEA electronic annotation

Associated genes (1):
- mto1 (mitochondrial tRNA translation optimization 1): implicated via orthology, IEA based on MTO1 (Hsa)

Disease: combined oxidative phosphorylation deficiency 10
A combined oxidative phosphorylation deficiency characterized by hypertrophic cardiomyopathy and lactic acidosis that has material basis in homozygous or compound heterozygous mutation in the MTO1 gene on chromosome 6q13.
Identifier: DOID:0111480
Synonyms: COXPD10; infantile hypertrophic mitochondrial cardiomyopathy, and lactic acidosis; mitochondrial hypertrophic cardiomyopathy with lactic acidosis due to MTO1 deficiency; MTO1-RELATED CONDITION
Parent terms: is a autosomal recessive disease; is a combined oxidative phosphorylation deficiency
